Organism: Homo sapiens
Source: GenCC gene-disease validity submissions

Genes (1):
- SET (SET nuclear proto-oncogene): definitive (autosomal dominant, Ambry Genetics); strong (autosomal dominant, Labcorp Genetics (formerly Invitae)) PMID:25356899 PMID:29688601; strong (autosomal dominant, PanelApp Australia) PMID:25356899 PMID:29688601; strong (autosomal dominant, G2P) PMID:28135719 PMID:29688601

Disease: intellectual developmental disorder, autosomal dominant 58
Identifier: MONDO:0020847
